# COV413A

Organism: Homo sapiens
Source: Enrichr library DepMap CRISPR GeneDependency CellLines 2023
Set type: genes whose CRISPR knockout reduces the fitness of a cancer cell line
Resource: https://depmap.org/

Genes (413):
GPATCH1, ARHGAP29, PSMG1, JMJD6, TLN1, COXFA4, MED7, SEPTIN2, SPTLC2, RMI2, GET4, DLST, NXT1, MSMO1, ARID1A, MEAF6, VPS52, SEMA3F, LEMD2, HNRNPF, UFC1, SPATA31A7, SMARCA4, HEXIM1, TUFM,
SAP130, CRIPT, INTS14, TIPRL, SCAF4, GGTLC1, DDI2, PARD3, VPS16, LENG8, SREK1, TACC3, SEPHS2, KIDINS220, FASN, RBM12, BAP1, SETD2, CCDC6, ARF6, ZMYND11, NSMCE4A, LENG1, DNAAF5, CUL2,
UBE2V1, GLRX3, PDCL3, RNF40, CHMP1A, HSF1, AHNAK, CBLL1, FAM91A1, MXRA7, OTUD5, KIF14, SCAF11, LIN37, DPY30, NFKB2, LCN10, PUM1, USP18, NAA35, DOLK, PDLIM7, EXOC2, SSBP3, DCTN1,
NFE2L3, VCL, SUZ12, NR2C2AP, SP2, GFM1, UBAP2L, VPS45, BCL6, POLR2M, AXIN2, ZC3H4, VEZT, EFR3A, LRRC37A3, BTAF1, TRIM28, IST1, BIRC6, TNNT2, CAMLG, SHC1, ZC3H13, UTP14A, MT1G,
MAEA, PRKRIP1, ATXN10, STK11, FRAT1, TMSB10, FERMT2, NKAPD1, MED10, TNPO1, CASC3, LIN54, SCRN2, WDR73, PAX8, ASNS, TRIP13, UBE2H, PYM1, ALG8, ATAD5, MRPL28, UBA6, DNAJC19, ALX3,
KCTD10, KLHL7, SFTA2, RBM18, CNOT4, ZNF91, MCMBP, WAC, H2BC3, ELOF1, GOLGA6D, DNAJB12, CTC1, MRE11, ASH1L, ATG9A, PNKP, NFATC2IP, PRKCI, KRTAP5-3, KATNB1, SOS1, EEFSEC, PIK3CA, KAT6A,
CIT, AP1B1, GCN1, PPA2, WT1, KMT5B, CHMP1B, MRPL11, APC, VTA1, POT1, MRPL51, CD2BP2, SLC25A1, FAF2, PPP6R3, PRRC2A, CEP55, EGFR, FOSL2, TADA3, SVBP, TPRKB, ZFP36L1, HNRNPA1L2,
USF2, HEMK2, COG7, CTBP2, COASY, DPM1, CAND1, TAF1D, CIRSR, DCAF15, RAD51B, KMT2D, TAF5L, KIFBP, ORC3, TRAPPC2L, POM121, ENDOG, NDE1, SPTSSA, VPS4A, SEC62, SLX4, SNRPA, SRSF9,
SPECC1L, COG4, TKT, C9orf78, NACA2, IRF2BP2, MIX23, LUC7L2, LRRC37A2, SRRM2, PIK3R4, POLR1G, NOSIP, TMEM41B, MORF4L1, MLLT1, RELA, ATP5MG, KAT2A, TEN1, ORC2, DNAJB6, MEN1, CKS2, IREB2,
GOLGA6B, CENPP, KRTAP9-6, ANKRD49, MIOS, ASS1, BET1, SMARCC1, MRPS27, WDCP, WAPL, LIMD2, DHX35, VPS53, ILK, MPDU1, PXN, COP1, UBR5, PNISR, H4C5, EED, PRB2, METTL15, GUCA2A,
PRDM10, USP1, LCE1B, RFC1, GOLGA8R, SMARCD1, NUP35, EXOC8, GET1, XPR1, CWC27, TSPYL5, CTNNA1, PTAR1, TEAD1, PDS5A, MARK2, GPR137, NSMCE2, CA5A, ZRANB2, NFRKB, TRMT61A, FBXO42, CMTR2,
KIF22, STAG2, TAF6L, HK2, NGLY1, DNAJC2, SDHAF2, PAXIP1, MRPS35, RAD50, RTRAF, CEP350, OR4C46, AKAP8L, HNRNPA1, STT3A, SHOC2, BRPF1, LMNA, PTMS, TOX4, NSMCE1, ERBB2, NPEPPS, ZNF730,
OST4, FRA10AC1, SLC25A26, INTS13, MATR3, TSEN34, TFAP4, GSDMA, EIF3K, VAC14, CDK5RAP3, GON4L, KMT2A, WASL, SOX17, CAB39, SRRD, SNRNP48, RAB35, DOT1L, PSTK, CNN2, CHD8, ZC3H3, CWC25,
XRCC2, MYRF, DSTN, PDS5B, H2AC7, TRAF2, SSH2, MECOM, LGALS9, ZW10, CFDP1, KRAS, ARHGAP23, ATXN7L3, INTS10, RCOR1, ADAT3, TRMT6, DIAPH3, CWF19L1, DDX1, ERCC6L, EIF5B, H4C9, RGPD4,
NME2, RGP1, HECTD1, EP300, TMEM276, TXNRD1, SQLE, WWTR1, SEPSECS, WDR59, EAF1, BARD1, CUX1, HUS1, C1D, ZNF217, VEZF1, POLR3D, CEP43, TADA2B, LDB1, C1orf122, AGAP9, MSL1, IKBKG,
PDCD6IP, VPS4B, CTDNEP1, IMPDH2, STRIP1, CENPO, INTS15, DPM3, EIF5AL1, ZMYM3, ABHD17A, BHLHE41, TRAF3, C18ORF21, NSRP1, DNLZ, CCDC12, MED24, FAM25A, PARD6B, UBE2G2, KLF16, CACNB3, QRICH1, SHLD2,
STN1, PPP6C, TAX1BP3, PALB2, ARPC2, BRAT1, KRABD5, GTF3C6, PDK2, GLMN, ZNHIT1, PPY, PRCC
